# 1,3-beta-D-glucan synthase complex

Organism: Candidozyma auris
Source: Gene Ontology annotations
Aspect: cellular component
Evidence codes: IEA electronic annotation

A protein complex that catalyzes the transfer of a glucose group from UDP-glucose to a (1->3)-beta-D-glucan chain.

Genes annotated directly (3):
- CJI97_000983: part of, IEA
- CJI97_001040: part of, IEA
- FKS2: part of, IEA

Identifier: GO:0000148
Synonyms: (1->3)-beta-glucan synthase complex; 1,3-beta-glucan synthase complex
Parent terms: is a transferase complex
